LYN (Homo sapiens): relations recorded in curated interaction databases

LYN interacts with A2M (IntAct) [PMID 32814053]; ABCC1 (BioGRID) [PMID 34079125]; ABCC5 (BioGRID) [PMID 34079125]; ABCE1 (BioGRID) [PMID 25659154]; ABI1 (IntAct/BioGRID) [PMID 20598684, 34079125]; ABITRAM (BioGRID) [PMID 33961781]; ABLIM1 (BioGRID) [PMID 34079125]; ACE2 (IntAct) [PMID 33436498]; ACSL3 (BioGRID) [PMID 20605918]; ACTB (HPRD) [PMID 10403844]; ADAM12 (IntAct) [PMID 25825872]; ADAM15 (IntAct/BioGRID/HPRD) [PMID 16374509, 25825872]; ADAM19 (IntAct) [PMID 25825872]; ADAM22 (BioGRID) [PMID 23503679]; ADAM9 (IntAct) [PMID 25825872]; ADCK2 (IntAct/BioGRID) [PMID 32707033]; ADCY3 (BioGRID) [PMID 34079125]; ADCY9 (BioGRID) [PMID 34079125]; ADD1 (BioGRID) [PMID 34079125]; ADD2 (BioGRID) [PMID 34079125]; ADD3 (BioGRID) [PMID 34079125]; ADGRL1 (BioGRID) [PMID 34079125]; ADGRL2 (BioGRID) [PMID 34079125]; AFDN (BioGRID) [PMID 34079125]; AFG3L2 (BioGRID) [PMID 36736316].
LYN interacts with AHCYL1 (BioGRID) [PMID 34079125]; AHNAK2 (BioGRID) [PMID 34079125]; AKAP12 (BioGRID) [PMID 34079125]; AKAP5 (BioGRID) [PMID 34079125]; AKT2 (BioGRID) [PMID 34079125]; ANGPT2 (BioGRID) [PMID 23503679]; ANK2 (BioGRID) [PMID 34079125]; ANK3 (BioGRID) [PMID 34079125]; ANKRD26 (BioGRID) [PMID 34079125]; ANKRD50 (BioGRID) [PMID 34079125]; ANKRD54 (IntAct/BioGRID) [PMID 23503679, 32707033, 36736316]; ANLN (IntAct/BioGRID) [PMID 26496610, 31586073, 33961781]; APC (BioGRID) [PMID 34079125]; APP (IntAct) [PMID 32814053]; AR (IntAct/BioGRID) [PMID 24728074]; ARAP2 (BioGRID) [PMID 34079125]; ARF1 (BioGRID) [PMID 34079125]; ARF6 (BioGRID) [PMID 34079125]; ARGLU1 (IntAct/BioGRID) [PMID 31980649]; ARHGAP12 (BioGRID) [PMID 34079125]; ARHGAP19 (BioGRID) [PMID 23503679]; ARHGAP21 (BioGRID) [PMID 34079125]; ARHGAP32 (BioGRID) [PMID 34079125]; ARHGAP39 (BioGRID) [PMID 34079125]; ARHGEF28 (IntAct/BioGRID) [PMID 32707033].
LYN interacts with ARHGEF5 (IntAct/BioGRID) [PMID 32707033]; ARL13B (BioGRID) [PMID 34079125]; ARNT (BioGRID) [PMID 27684187]; ATG16L1 (BioGRID) [PMID 30196744]; ATG7 (BioGRID) [PMID 27742708]; ATP13A3 (BioGRID) [PMID 34079125]; ATP1A1 (BioGRID) [PMID 34079125]; ATP2B1 (BioGRID) [PMID 34079125]; ATP2B4 (BioGRID) [PMID 34079125]; ATP7A (BioGRID) [PMID 34079125]; B3GAT1 (BioGRID) [PMID 34079125]; BAIAP2 (BioGRID) [PMID 34079125]; BAIAP2L1 (BioGRID) [PMID 34079125]; BANK1 (IntAct/BioGRID/HPRD) [PMID 11782428]; BASP1 (BioGRID) [PMID 34079125]; BCAN (IntAct) [PMID 32814053]; BCAR1 (BioGRID/HPRD) [PMID 9020138, 9581808]; BLK (IntAct/BioGRID) [PMID 32707033]; BLMH (BioGRID) [PMID 33961781]; BLNK (BioGRID) [PMID 21822214]; BMPR1A (BioGRID) [PMID 27684187]; BPNT1 (BioGRID) [PMID 35271311]; BRD2 (BioGRID) [PMID 34079125]; BSG (BioGRID) [PMID 34079125]; BTF3 (BioGRID) [PMID 33961781].
LYN interacts with BTK (BioGRID/HPRD) [PMID 8058772]; C11orf52 (BioGRID) [PMID 34079125]; C1orf21 (BioGRID) [PMID 34079125]; C2CD5 (BioGRID) [PMID 34079125]; CACHD1 (BioGRID) [PMID 34079125]; CARMIL1 (BioGRID) [PMID 34079125]; CASK (BioGRID) [PMID 34079125]; CASKIN2 (BioGRID) [PMID 34079125]; CASP3 (HPRD) [PMID 11526478]; CASP7 (HPRD) [PMID 12586738]; CASP9 (HPRD) [PMID 12586738]; CAV1 (BioGRID) [PMID 34079125]; CBARP (BioGRID) [PMID 34079125]; CBL (BIND/IntAct/DIP/BioGRID/HPRD) [PMID 7721825, 7782294, 8621719, 8627181, 9160881, 12149655 and 5 more]; CBLC (BioGRID/HPRD) [PMID 10362357]; CBX6 (BioGRID) [PMID 23503679]; CCAR1 (IntAct/BioGRID) [PMID 31980649]; CCDC8 (BioGRID) [PMID 24711643, 34079125]; CCDC88A (BioGRID) [PMID 34079125]; CCDC88C (BioGRID) [PMID 34079125]; CCNF (BioGRID) [PMID 33729478]; CCNL2 (BioGRID) [PMID 26186194]; CCP110 (BioGRID) [PMID 22261722]; CD177 (IntAct) [PMID 21193407]; CD19 (BioGRID/HPRD) [PMID 7589101, 11809733, 15148289, 15187135].
LYN interacts with CD22 (IntAct/BioGRID/HPRD) [PMID 8647200, 10228003, 10748054]; CD24 (IntAct/BioGRID/HPRD) [PMID 8753773, 22731636]; CD36 (IntAct/BioGRID/HPRD) [PMID 1715582, 20037584]; CD37 (IntAct) [PMID 22624718]; CD4 (IntAct) [PMID 17005671]; CD72 (BioGRID) [PMID 9590210]; CD79A (HPRD) [PMID 1506682, 8183901, 9531288]; CD79B (HPRD) [PMID 9531288]; CD99 (BioGRID) [PMID 34079125]; CDC37 (IntAct/BioGRID) [PMID 31980649]; CDC42 (BioGRID) [PMID 31871319]; CDC42BPA (BioGRID) [PMID 34079125]; CDC42BPB (BioGRID) [PMID 34079125]; CDC42EP1 (BioGRID) [PMID 34079125]; CDC42EP4 (BioGRID) [PMID 34079125]; CDCA3 (BioGRID) [PMID 34079125]; CDCA8 (BioGRID) [PMID 34079125]; CDH23 (BioGRID) [PMID 23503679]; CDK1 (IntAct/BioGRID/HPRD) [PMID 8051175, 8626437, 8910336, 31980649]; CDK16 (BioGRID) [PMID 34079125]; CDK2 (BioGRID/HPRD) [PMID 10432313]; CDK4 (IntAct/BioGRID) [PMID 17353931]; CDKN1B (IntAct/BioGRID/HPRD) [PMID 17254966]; CEMIP2 (BioGRID) [PMID 34079125]; CENPV (IntAct/BioGRID) [PMID 19930468].
LYN interacts with CEP43 (IntAct/BioGRID) [PMID 26496610, 33961781]; CEP89 (BioGRID) [PMID 34079125]; CEP97 (BioGRID) [PMID 22261722]; CERS2 (BioGRID) [PMID 33961781]; CFAP298 (BioGRID) [PMID 23503679]; CFAP91 (BioGRID) [PMID 23503679]; CFTR (IntAct) [PMID 36012204]; CHERP (IntAct/BioGRID) [PMID 31980649]; CHST15 (HPRD) [PMID 10749872]; CLPP (BioGRID) [PMID 32628020]; CLYBL (BioGRID) [PMID 35831314]; CNNM3 (BioGRID) [PMID 34079125]; CNOT10 (BioGRID) [PMID 23503679]; CNP (BioGRID) [PMID 34079125]; COASY (BioGRID) [PMID 19763791]; COBLL1 (BioGRID) [PMID 34079125]; CPNE8 (BioGRID) [PMID 34079125]; CPT1A (BioGRID) [PMID 23503679]; CREBBP (BioGRID) [PMID 22364282]; CRKL (HPRD) [PMID 11443118]; CSF1R (BioGRID/HPRD) [PMID 7636265]; CSF2RA (HPRD) [PMID 8943427]; CSF2RB (BioGRID/HPRD) [PMID 7636265, 7722458, 8666899, 9973406, 11823534]; CSF3R (BioGRID/HPRD) [PMID 8197119]; CSK (HPRD) [PMID 8612628].
LYN interacts with CSNK1G3 (BioGRID) [PMID 34079125]; CSNK2A1 (IntAct/BioGRID) [PMID 31980649]; CSNK2A3 (IntAct/BioGRID) [PMID 31980649]; CSNK2B (BIND/IntAct/BioGRID/HPRD) [PMID 14667819]; CTLA4 (BioGRID/HPRD) [PMID 9712716]; CTNNA1 (BioGRID) [PMID 34079125]; CTNNAL1 (BioGRID) [PMID 34079125]; CTNNB1 (BioGRID) [PMID 34079125]; CTNND1 (BioGRID) [PMID 34079125, 36736316]; CXADR (BioGRID) [PMID 34079125]; CYFIP1 (BioGRID) [PMID 34079125, 36736316]; CYFIP2 (BioGRID) [PMID 36736316]; CYP4V2 (BioGRID) [PMID 23503679]; DAB2IP (BioGRID) [PMID 34079125]; DAPP1 (HPRD) [PMID 11524430]; DCPS (BioGRID) [PMID 29478914]; DDR1 (IntAct) [PMID 22057045]; DDX18 (BioGRID) [PMID 34079125]; DDX21 (BioGRID) [PMID 23503679]; DDX23 (IntAct/BioGRID) [PMID 31980649]; DDX39B (BioGRID) [PMID 27684187]; DDX49 (BioGRID) [PMID 34079125]; DDX55 (BioGRID) [PMID 34079125]; DENND2C (BioGRID) [PMID 23503679]; DENND4C (BioGRID) [PMID 34079125].
LYN interacts with DEPDC1B (BioGRID) [PMID 34079125]; DHX33 (BioGRID) [PMID 34079125]; DIRAS3 (BioGRID) [PMID 34079125]; DLG1 (BioGRID) [PMID 34079125]; DLG4 (HPRD) [PMID 9892651]; DLG5 (BioGRID) [PMID 34079125]; DMD (BioGRID) [PMID 34079125]; DNA2 (BioGRID) [PMID 23503679]; DNM2 (IntAct) [PMID 16556602, 32814053]; DOCK7 (BioGRID) [PMID 34079125]; DOCK8 (IntAct) [PMID 22581261]; DOK1 (BioGRID/HPRD) [PMID 11071635, 11825908]; DOK2 (HPRD) [PMID 10428862]; DOK3 (HPRD) [PMID 10733577]; DPP4 (BioGRID) [PMID 34709727]; DSC2 (BioGRID) [PMID 34079125]; DSG1 (IntAct/BioGRID) [PMID 31980649]; DSG2 (BioGRID) [PMID 34079125]; DSP (IntAct/BioGRID) [PMID 31980649]; DST (BioGRID) [PMID 34079125]; DTL (BioGRID) [PMID 23503679]; DTNA (BioGRID) [PMID 34079125]; DTX3 (BioGRID) [PMID 23503679]; DUOXA1 (BioGRID) [PMID 23503679]; DUSP4 (IntAct/BioGRID) [PMID 31980649].
LYN interacts with DVL2 (BioGRID) [PMID 23503679]; DYNLT1 (BioGRID) [PMID 28718761]; DZIP1 (BioGRID) [PMID 34079125]; E2F6 (BioGRID) [PMID 23503679]; EFNB1 (BioGRID) [PMID 34079125]; EFNB2 (BioGRID) [PMID 34079125]; EFR3A (BioGRID) [PMID 34079125]; EFR3B (BioGRID) [PMID 34079125]; EFTUD2 (IntAct/BioGRID) [PMID 31980649]; EGFR (IntAct/BioGRID/HPRD) [PMID 16799092, 22973453, 23764002, 23866081, 24658140, 25402006 and 2 more]; EHBP1 (BioGRID) [PMID 34079125]; ELAVL1 (BioGRID) [PMID 19322201]; EMC1 (BioGRID) [PMID 27342126]; EPB41 (BioGRID) [PMID 34079125]; EPB41L1 (BioGRID) [PMID 34079125]; EPB41L2 (BioGRID) [PMID 34079125]; EPB41L3 (BioGRID) [PMID 34079125]; EPB41L4B (BioGRID) [PMID 34079125]; EPB41L5 (BioGRID) [PMID 34079125]; EPHA2 (BioGRID) [PMID 34079125]; EPHA3 (BioGRID) [PMID 34079125]; EPHA4 (BioGRID) [PMID 34079125]; EPHA7 (BioGRID) [PMID 34079125]; EPHB3 (BioGRID) [PMID 34079125]; EPOR (BioGRID/HPRD) [PMID 9573010].
LYN interacts with ERBB2 (BioGRID) [PMID 22973453, 34079125]; ERBB3 (BioGRID) [PMID 22973453]; ERBB4 (BioGRID) [PMID 22973453]; ERBIN (BioGRID) [PMID 34079125]; ERGIC1 (BioGRID) [PMID 34079125]; ERH (IntAct/BioGRID) [PMID 31980649]; ERO1A (BioGRID) [PMID 23503679]; ERP44 (IntAct) [PMID 32814053]; ESYT1 (BioGRID) [PMID 34079125]; ESYT2 (BioGRID) [PMID 34079125]; EVL (BioGRID) [PMID 10945997]; EXOC3 (BioGRID) [PMID 34079125]; EXOSC9 (BioGRID) [PMID 34079125]; F2RL1 (BioGRID) [PMID 33961781]; FAM131B (BioGRID) [PMID 34079125]; FAM135A (BioGRID) [PMID 34079125]; FAM171A1 (BioGRID) [PMID 34079125]; FAM171A2 (BioGRID) [PMID 34079125]; FAM171B (BioGRID) [PMID 34079125]; FAM83B (BioGRID) [PMID 34079125]; FARP1 (BioGRID) [PMID 34079125]; FARP2 (BioGRID) [PMID 34079125]; FASLG (IntAct/BioGRID) [PMID 17164290, 19807924]; FBXO28 (BioGRID) [PMID 23503679]; FCAR (BioGRID/HPRD) [PMID 9427690].
LYN interacts with FCER1G (HPRD) [PMID 10469124, 11388899]; FCGR2A (BioGRID/HPRD) [PMID 8756631, 9268059]; FCGR2B (IntAct/BioGRID/HPRD) [PMID 8756631, 9232445, 10382761]; FCHO2 (BioGRID) [PMID 34079125]; FERMT2 (BioGRID) [PMID 34079125]; FGFR2 (BioGRID/HPRD) [PMID 15190072]; FGFR4 (IntAct/BioGRID) [PMID 35384245]; FGR (IntAct/BioGRID) [PMID 31980649, 32707033, 34079125]; FLOT2 (BioGRID) [PMID 34079125]; FLT3 (BioGRID) [PMID 16684964]; FLVCR1 (BioGRID) [PMID 34079125]; FMN2 (BioGRID) [PMID 34079125]; FMNL2 (BioGRID) [PMID 34079125]; FNBP1 (BioGRID) [PMID 34079125]; FOLR1 (HPRD) [PMID 10633085]; FRMPD4 (BioGRID) [PMID 34079125]; FRS2 (BioGRID) [PMID 23503679, 34079125]; FSD1L (BioGRID) [PMID 23503679]; FTH1 (BioGRID) [PMID 33961781]; FUBP3 (BioGRID) [PMID 34079125]; FYN (DIP/HPRD) [PMID 1544885, 7545683, 15190072, 19940238]; GAB1 (IntAct/BioGRID) [PMID 24728074, 34079125]; GAB2 (BioGRID/HPRD) [PMID 11971018, 19171907]; GAB3 (BioGRID/HPRD) [PMID 11739737, 18235045]; GJB7 (BioGRID) [PMID 33961781].
LYN interacts with GJD3 (BioGRID) [PMID 34079125]; GP1BA (BioGRID) [PMID 12393736]; GP1BB (BioGRID) [PMID 20946164]; GP6 (IntAct/DIP/BioGRID) [PMID 1715582, 11943772, 12594225, 19940238, 20946164]; GPRIN1 (BioGRID) [PMID 34079125]; GPRIN3 (BioGRID) [PMID 34079125]; GRB2 (HPRD) [PMID 10469124]; GRIA3 (HPRD) [PMID 9892356]; GTPBP3 (BioGRID) [PMID 23503679]; H1-4 (BioGRID) [PMID 34079125]; HASPIN (IntAct/BioGRID) [PMID 32707033]; HBS1L (BioGRID) [PMID 23503679]; HCK (IntAct/BioGRID) [PMID 31980649, 32707033]; HCLS1 (IntAct/BioGRID/HPRD) [PMID 7682714, 15795233]; HDAC6 (BioGRID) [PMID 35676659]; HDGFL3 (BioGRID) [PMID 23503679]; HEXIM1 (BioGRID) [PMID 29845934]; HLA-A (BioGRID) [PMID 34079125]; HNRNPK (IntAct/BioGRID/HPRD) [PMID 7516469, 23503679]; HOXB5 (IntAct/BioGRID) [PMID 26186194, 28514442, 33961781]; HOXC4 (BioGRID) [PMID 23503679]; HRAS (IntAct/BioGRID) [PMID 30194290, 30442766, 30639242]; HSBP1 (BioGRID) [PMID 10571082]; HSP90AA1 (IntAct/BioGRID) [PMID 22939624, 27742708, 31980649]; HSP90AB1 (IntAct/BioGRID) [PMID 22939624, 31980649].
LYN interacts with HSP90AB3P (IntAct/BioGRID) [PMID 31980649]; HSP90B1 (BioGRID) [PMID 23503679]; HSPA9 (BioGRID) [PMID 36736316]; HTR2A (BioGRID) [PMID 23503679]; IFITM3 (BioGRID) [PMID 34709727]; IGF1R (BioGRID) [PMID 34079125]; IGF2BP2 (BioGRID) [PMID 34079125]; IGSF3 (BioGRID) [PMID 34079125]; IGSF9B (BioGRID) [PMID 36736316]; IKBKG (BioGRID) [PMID 23131831]; IL1B (BioGRID) [PMID 9230816]; IL1R1 (BioGRID) [PMID 7499252]; IL2RB (HPRD) [PMID 1557373]; IL7R (HPRD) [PMID 7515933]; ILDR2 (BioGRID) [PMID 34079125]; INCENP (BioGRID) [PMID 34079125]; INPP5D (BioGRID/HPRD) [PMID 12882960]; INPPL1 (BioGRID) [PMID 34079125]; IPO5 (BioGRID) [PMID 34079125]; IQGAP1 (BioGRID) [PMID 34079125]; IQGAP2 (BioGRID) [PMID 34079125]; IRAK2 (IntAct/BioGRID) [PMID 32707033]; IRS4 (BioGRID) [PMID 34079125]; ITGA2 (BioGRID) [PMID 34079125]; ITGA4 (IntAct) [PMID 20159608].
LYN interacts with ITGB1 (IntAct/BioGRID) [PMID 14593208, 20159608, 34079125]; ITGB2 (IntAct) [PMID 14593208]; ITGB3 (IntAct) [PMID 14593208]; ITPR1 (HPRD) [PMID 11782428]; ITSN1 (BioGRID) [PMID 34079125]; JAK2 (BioGRID/HPRD) [PMID 9573010]; JPH1 (BioGRID) [PMID 34079125]; JUP (BioGRID) [PMID 34079125]; KANK2 (BioGRID) [PMID 34079125]; KCNB2 (BioGRID) [PMID 34079125]; KCNJ2 (IntAct) [PMID 32541000]; KHDRBS1 (IntAct/BioGRID/HPRD) [PMID 7516469, 9045636, 15190072, 22745667]; KHDRBS2 (BioGRID) [PMID 23503679]; KIAA1217 (BioGRID) [PMID 34079125]; KIDINS220 (BioGRID) [PMID 34079125]; KIF14 (BioGRID) [PMID 31586073]; KIF20A (BioGRID) [PMID 31586073]; KIF23 (BioGRID) [PMID 31586073]; KIF26B (BioGRID) [PMID 34079125]; KIRREL1 (BioGRID) [PMID 34079125]; KIT (BIND/IntAct/BioGRID/HPRD) [PMID 9341198, 11071635, 11825908, 24728074]; KLC2 (IntAct/BioGRID) [PMID 26496610]; KMT2A (BioGRID) [PMID 36736316]; KRAS (IntAct/BioGRID) [PMID 30194290, 30442766, 30639242, 34079125]; KYNU (BioGRID) [PMID 23503679].
LYN interacts with L1TD1 (IntAct) [PMID 25702638]; LAMP1 (BioGRID) [PMID 34079125]; LAMP2 (BioGRID) [PMID 23503679, 34079125]; LAMP3 (BioGRID) [PMID 34079125]; LAMTOR1 (BioGRID) [PMID 34079125]; LAMTOR3 (BioGRID) [PMID 36736316]; LARP7 (BioGRID) [PMID 29845934]; LAT (HPRD) [PMID 10469124]; LCK (IntAct/BioGRID/HPRD) [PMID 7545683, 9175835, 15554700, 17005671, 17382937, 18070987 and 1 more]; LCP2 (BIND/BioGRID/HPRD) [PMID 10026222, 10469124]; LIMA1 (IntAct/BioGRID) [PMID 26496610]; LIME1 (HPRD) [PMID 16249387]; LLGL1 (BioGRID) [PMID 34079125]; LMAN1 (BioGRID) [PMID 34079125]; LMTK2 (BioGRID) [PMID 34079125]; LNP1 (BioGRID) [PMID 23503679]; LNPEP (BioGRID) [PMID 34079125]; LRRC1 (BioGRID) [PMID 34079125]; LRRIQ3 (BioGRID) [PMID 23503679]; LSR (BioGRID) [PMID 34079125]; LTV1 (BioGRID) [PMID 34079125]; LZTS2 (BioGRID) [PMID 34079125]; MACF1 (BioGRID) [PMID 34079125]; MACROH2A1 (BioGRID) [PMID 34079125]; MAIP1 (BioGRID) [PMID 23503679].
LYN interacts with MAL (IntAct) [PMID 22366891]; MAP3K21 (BioGRID) [PMID 34079125]; MAP3K3 (IntAct) [PMID 14743216]; MAP4K1 (HPRD) [PMID 11514608]; MAP4K4 (BioGRID) [PMID 34079125]; MAP4K5 (BioGRID) [PMID 34079125]; MAPK1 (IntAct) [PMID 22731636]; MAPK3 (IntAct/BioGRID/HPRD) [PMID 11131153, 22731636]; MARCKS (BioGRID) [PMID 34079125]; MARCKSL1 (BioGRID) [PMID 34079125]; MARK2 (BioGRID) [PMID 34079125]; MARK3 (BioGRID) [PMID 34079125]; MARK4 (IntAct) [PMID 32814053]; MARVELD2 (BioGRID) [PMID 34079125]; MATK (HPRD) [PMID 9171348]; MCAM (BioGRID) [PMID 34079125]; MCL1 (BioGRID) [PMID 23503679]; MCM7 (IntAct) [PMID 23764002]; MECP2 (IntAct) [PMID 32814053]; MED9 (BioGRID) [PMID 27684187]; MET (IntAct/BioGRID) [PMID 24728074, 34079125]; MFAP1 (BioGRID) [PMID 34079125]; MICAL3 (BioGRID) [PMID 34079125]; MICALL1 (BioGRID) [PMID 34079125]; MINK1 (BioGRID) [PMID 34079125].
LYN interacts with MME (BioGRID/HPRD) [PMID 8943850, 11104793]; MPP1 (BioGRID) [PMID 34079125]; MPP7 (BioGRID) [PMID 34079125]; MPZL1 (BioGRID) [PMID 34079125]; MS4A1 (HPRD) [PMID 7545683]; MS4A2 (HPRD) [PMID 7528770]; MSI2 (BioGRID) [PMID 36736316]; MTA1 (BioGRID) [PMID 34079125]; MTMR1 (BioGRID) [PMID 34079125]; MUC1 (BioGRID/HPRD) [PMID 12750561]; MYBBP1A (BioGRID) [PMID 34079125]; MYC (BioGRID) [PMID 35013218]; MYH9 (IntAct/BioGRID) [PMID 26496610]; MYO1B (BioGRID) [PMID 34079125]; MYO1D (BioGRID) [PMID 34079125]; MYO1E (BioGRID) [PMID 34079125]; MYO6 (BioGRID) [PMID 34079125]; NAP1L1 (BioGRID) [PMID 34079125]; NAP1L4 (BioGRID) [PMID 34079125]; NDFIP2 (BioGRID) [PMID 20534535]; NDRG1 (BioGRID) [PMID 34079125]; NECTIN2 (BioGRID) [PMID 34079125]; NEDD9 (BioGRID/HPRD) [PMID 9020138]; NF1 (BioGRID) [PMID 34079125]; NF2 (BioGRID) [PMID 34079125].
LYN interacts with NFYB (BioGRID) [PMID 23503679]; NHSL3 (BioGRID) [PMID 34079125]; NIBAN2 (BioGRID) [PMID 34079125]; NISCH (BioGRID) [PMID 34079125]; NKAPL (BioGRID) [PMID 23503679]; NMT1 (BioGRID/HPRD) [PMID 11594778]; NOC2L (BioGRID) [PMID 34079125]; NOTCH1 (BioGRID) [PMID 34079125]; NOTCH2 (BioGRID) [PMID 34079125]; NPHS1 (HPRD) [PMID 12846735]; NR2C2 (BioGRID) [PMID 30463901]; NRAS (IntAct/BioGRID) [PMID 30194290, 30442766, 30639242]; NRBP2 (IntAct/BioGRID) [PMID 32707033]; NSD2 (BioGRID) [PMID 34079125]; NTRK1 (BioGRID) [PMID 25921289]; NUDCD2 (BioGRID) [PMID 32665550]; NUMB (BioGRID) [PMID 34079125]; NUMBL (BioGRID) [PMID 34079125]; NUPR1 (BioGRID) [PMID 32780723]; NXF1 (IntAct) [PMID 9175835]; OCLN (BioGRID) [PMID 23503679, 34079125]; OSBPL11 (BioGRID) [PMID 23503679]; OSGEPL1 (BioGRID) [PMID 35831314]; PACS1 (BioGRID) [PMID 34079125]; PAG1 (IntAct/BioGRID/HPRD) [PMID 10790433, 18070987, 23866081, 34079125].
LYN interacts with PAK1 (BioGRID) [PMID 23503679]; PAK2 (IntAct/HPRD) [PMID 16374509]; PAK4 (BioGRID) [PMID 34079125]; PALM (BioGRID) [PMID 34079125]; PALM2AKAP2 (BioGRID) [PMID 34079125]; PALS2 (BioGRID) [PMID 34079125]; PAN2 (BioGRID) [PMID 23398456]; PARD3 (BioGRID) [PMID 34079125]; PCDH7 (BioGRID) [PMID 34079125]; PDE4A (BioGRID/HPRD) [PMID 10206997]; PDE4D (BIND/BioGRID) [PMID 10571082]; PDE8A (BioGRID) [PMID 34079125]; PEAK1 (BioGRID) [PMID 34079125]; PECAM1 (BioGRID/HPRD) [PMID 10858437]; PES1 (BioGRID) [PMID 34079125]; PEX2 (BioGRID) [PMID 36736316]; PGAM1 (BioGRID) [PMID 35831314]; PHACTR4 (BioGRID) [PMID 34079125]; PHC3 (BioGRID) [PMID 34079125]; PHF2 (BioGRID) [PMID 34079125]; PHF8 (BioGRID) [PMID 34079125]; PHIP (BioGRID) [PMID 34079125]; PHLDB2 (BioGRID) [PMID 34079125]; PI4KA (BioGRID) [PMID 34079125]; PIK3AP1 (BioGRID) [PMID 27909057].
LYN interacts with PIK3CG (BioGRID/HPRD) [PMID 7721825, 10318860]; PIK3R1 (IntAct/BioGRID) [PMID 32814053, 34079125]; PIK3R2 (BioGRID) [PMID 34079125]; PIK3R3 (BioGRID) [PMID 23503679]; PILRB (HPRD) [PMID 10327049]; PIM3 (IntAct/BioGRID) [PMID 32707033]; PIP5K1A (BioGRID) [PMID 34079125]; PKHD1 (BioGRID) [PMID 34079125]; PKP2 (BioGRID) [PMID 34079125]; PKP4 (BioGRID) [PMID 34079125]; PLAUR (DIP/BioGRID) [PMID 9417082, 23503679]; PLCB1 (BioGRID) [PMID 34079125]; PLCG1 (HPRD) [PMID 10586033]; PLCG2 (BioGRID/HPRD) [PMID 8395016, 10469124, 10981967, 12181444, 35831314]; PLCH1 (BioGRID) [PMID 34079125]; PLD1 (BioGRID) [PMID 34079125]; PLEKHA1 (BioGRID) [PMID 34079125]; PLEKHA4 (BioGRID) [PMID 31091453]; PLEKHA5 (BioGRID) [PMID 34079125]; PLEKHA7 (BioGRID) [PMID 34079125]; PLEKHH2 (BioGRID) [PMID 23503679]; PLXNA1 (BioGRID) [PMID 34079125]; PLXNB2 (BioGRID) [PMID 34079125]; POLR1A (BioGRID) [PMID 36736316]; PPFIA1 (BioGRID) [PMID 34079125].
LYN interacts with PPFIBP1 (BioGRID) [PMID 34079125]; PPIA (BioGRID) [PMID 8183901]; PPIAL4G (BioGRID) [PMID 33961781]; PPP1R13B (BioGRID) [PMID 34079125]; PPP1R15A (BioGRID/HPRD) [PMID 11517336]; PPP1R8 (BioGRID/HPRD) [PMID 11104670]; PPP1R9A (BioGRID) [PMID 34079125]; PRAM1 (BioGRID/HPRD) [PMID 11301322]; PRKCB (IntAct/BioGRID) [PMID 23503679, 23866081]; PRKCD (HPRD) [PMID 10945993]; PRKCQ (HPRD) [PMID 11358993]; PRKDC (BioGRID/HPRD) [PMID 9748231]; PRKN (BioGRID) [PMID 35509820]; PRMT1 (IntAct/BioGRID) [PMID 31980649]; PRPF4 (IntAct/BioGRID) [PMID 31980649]; PRPF8 (IntAct/BioGRID) [PMID 31980649]; PRRG4 (IntAct/BioGRID) [PMID 23873930]; PRSS21 (HPRD) [PMID 10945997]; PRUNE2 (BioGRID) [PMID 23503679]; PSAP (IntAct) [PMID 32814053]; PSD3 (BioGRID) [PMID 34079125]; PTK2 (IntAct/BioGRID/HPRD) [PMID 9169439, 11389892, 25814554]; PTK2B (BioGRID/HPRD) [PMID 11311138]; PTK7 (BioGRID) [PMID 34079125]; PTPN13 (BioGRID) [PMID 34079125].
LYN interacts with PTPN14 (BioGRID) [PMID 34079125]; PTPN6 (IntAct/BioGRID/HPRD) [PMID 10574931, 10871605, 19171907, 22624718]; PTPRC (BioGRID/HPRD) [PMID 7516335, 7525568, 10415030]; PTPRG (BioGRID) [PMID 34079125]; PXN (BioGRID) [PMID 36736316]; RAB11FIP1 (BioGRID) [PMID 34079125]; RAB11FIP5 (BioGRID) [PMID 34079125]; RAB23 (BioGRID) [PMID 34079125]; RAB2A (BioGRID) [PMID 34079125]; RAB35 (BioGRID) [PMID 34079125]; RAB5C (BioGRID) [PMID 34079125]; RAC1 (BioGRID) [PMID 31871319]; RAC2 (BioGRID) [PMID 31871319]; RAC3 (BioGRID) [PMID 31871319]; RACGAP1 (BioGRID) [PMID 34079125]; RACK1 (IntAct) [PMID 23866081]; RAI14 (BioGRID) [PMID 34079125]; RAP1A (BioGRID) [PMID 34079125]; RASA1 (HPRD) [PMID 1544885, 8395016]; RASA3 (BioGRID) [PMID 34079125]; RASAL2 (BioGRID) [PMID 34079125]; RASSF8 (BioGRID) [PMID 23503679, 34079125]; RBM11 (BioGRID) [PMID 23503679]; RBM28 (BioGRID) [PMID 34079125]; RBM34 (BioGRID) [PMID 34079125].
LYN interacts with RDX (BioGRID) [PMID 23503679]; RELL1 (BioGRID) [PMID 34079125]; REXO4 (BioGRID) [PMID 34079125]; RFTN1 (BioGRID) [PMID 34079125]; RGS16 (BIND/BioGRID/HPRD) [PMID 12588871]; RHOA (BioGRID) [PMID 31871319]; RHOB (BioGRID) [PMID 31871319, 34079125]; RHOC (BioGRID) [PMID 31871319]; RHOD (BioGRID) [PMID 31871319]; RHOF (BioGRID) [PMID 31871319]; RHOH (BioGRID) [PMID 31871319]; RHOJ (BioGRID) [PMID 31871319]; RHOQ (BioGRID) [PMID 31871319]; RHOU (BioGRID) [PMID 31871319]; RICTOR (BioGRID) [PMID 34079125]; RIMS2 (BioGRID) [PMID 23503679]; RNASEH2B (BioGRID) [PMID 34079125]; RND2 (BioGRID) [PMID 31871319]; RNF123 (BioGRID) [PMID 29676528]; RNF138 (BioGRID) [PMID 27684187]; RNF180 (BioGRID) [PMID 23503679]; RNF8 (BioGRID) [PMID 35831314]; ROBO1 (BioGRID) [PMID 34079125]; ROBO2 (BioGRID) [PMID 34079125]; ROCK1 (BioGRID) [PMID 34079125].
LYN interacts with ROR2 (BioGRID) [PMID 34079125]; RPL10 (BioGRID) [PMID 12138090]; RPL5 (BioGRID) [PMID 34079125]; RPL7A (BioGRID) [PMID 34079125]; RPS20 (BioGRID) [PMID 34079125]; RPS27A (BioGRID/HPRD) [PMID 11046148, 34079125]; RPS3A (BioGRID) [PMID 34079125]; RPS6 (BioGRID) [PMID 34079125]; RPS6KB1 (BioGRID) [PMID 16640565]; RPS6KB2 (BioGRID) [PMID 16640565]; RRP15 (BioGRID) [PMID 34079125]; SCAMP1 (BioGRID) [PMID 34079125]; SCARB1 (BioGRID) [PMID 34079125]; SCG3 (BioGRID) [PMID 23503679]; SCIMP (IntAct/BioGRID) [PMID 21930792, 23503679]; SCRIB (BioGRID) [PMID 34079125]; SDK2 (BioGRID) [PMID 34079125]; SEMA4C (BioGRID) [PMID 34079125]; SEPTIN7 (BioGRID) [PMID 34079125]; SEPTIN9 (BioGRID) [PMID 34079125]; SF3A1 (IntAct/BioGRID) [PMID 31980649]; SF3A2 (IntAct/BioGRID) [PMID 31980649]; SF3A3 (IntAct/BioGRID) [PMID 31980649]; SH2B2 (HPRD) [PMID 10872802]; SH2D1A (BioGRID) [PMID 23503679].
LYN interacts with SH2D3C (BioGRID) [PMID 23503679]; SH2D4A (BioGRID) [PMID 23503679]; SH3BP4 (BioGRID) [PMID 34079125]; SH3D19 (BioGRID) [PMID 34079125]; SH3KBP1 (BioGRID) [PMID 15707590]; SH3RF1 (BioGRID) [PMID 34079125]; SHB (BioGRID) [PMID 34079125]; SHC1 (IntAct/BioGRID/HPRD) [PMID 7516469, 7650013]; SHISA2 (BioGRID) [PMID 34079125]; SKAP1 (BioGRID/HPRD) [PMID 9195899]; SKAP2 (BioGRID/HPRD) [PMID 9837776, 29568343]; SLC12A2 (BioGRID) [PMID 34079125]; SLC12A4 (BioGRID) [PMID 23503679]; SLC12A6 (BioGRID) [PMID 34079125]; SLC12A7 (BioGRID) [PMID 34079125]; SLC16A1 (BioGRID) [PMID 34079125]; SLC19A1 (BioGRID) [PMID 34079125]; SLC1A3 (BioGRID) [PMID 34079125]; SLC1A5 (BioGRID) [PMID 34079125]; SLC20A2 (BioGRID) [PMID 34079125]; SLC22A16 (BioGRID) [PMID 23503679]; SLC25A41 (BioGRID) [PMID 26186194]; SLC29A1 (BioGRID) [PMID 34079125]; SLC30A1 (BioGRID) [PMID 34079125]; SLC38A1 (BioGRID) [PMID 34079125].
LYN interacts with SLC38A2 (BioGRID) [PMID 34079125]; SLC39A10 (BioGRID) [PMID 34079125]; SLC39A14 (BioGRID) [PMID 34079125]; SLC39A6 (BioGRID) [PMID 34079125]; SLC3A2 (BioGRID) [PMID 34079125]; SLC4A1 (HPRD) [PMID 1998697]; SLC4A7 (BioGRID) [PMID 34079125]; SLC6A15 (BioGRID) [PMID 34079125]; SLC6A6 (BioGRID) [PMID 34079125]; SLC6A8 (BioGRID) [PMID 34079125]; SLC7A11 (BioGRID) [PMID 34079125]; SLC7A2 (BioGRID) [PMID 34079125]; SLC7A5 (BioGRID) [PMID 34079125]; SLITRK4 (BioGRID) [PMID 23503679]; SMARCA1 (BioGRID) [PMID 34079125]; SNAP23 (BioGRID) [PMID 34079125]; SNAP29 (BioGRID) [PMID 34079125]; SNAP47 (BioGRID) [PMID 34079125]; SNAPC1 (BioGRID) [PMID 33961781]; SNCA (IntAct/HPRD) [PMID 12096713, 32814053]; SNX9 (BioGRID) [PMID 34079125, 36736316]; SOCS1 (BioGRID) [PMID 31101761]; SPECC1 (BioGRID) [PMID 34079125]; SPESP1 (BioGRID) [PMID 23503679]; SPHK1 (HPRD) [PMID 16316995].
LYN interacts with SPHK2 (IntAct/HPRD) [PMID 16316995]; SPR (BioGRID) [PMID 36736316]; SPRED1 (IntAct) [PMID 32814053]; SPTAN1 (BioGRID) [PMID 34079125]; SPTBN1 (BioGRID) [PMID 34079125]; SPTBN2 (BioGRID) [PMID 34079125]; SRC (IntAct/BioGRID) [PMID 9169421, 18070987, 22581261, 32707033]; SRRM2 (IntAct/BioGRID) [PMID 31980649]; STAT3 (IntAct/BioGRID) [PMID 12244095, 18070987]; STEAP3 (BioGRID) [PMID 34079125]; STK10 (BioGRID) [PMID 34079125]; STK38L (BioGRID) [PMID 33961781]; STX7 (BioGRID) [PMID 34079125]; STXBP3 (BioGRID) [PMID 34079125]; SVIL (BioGRID) [PMID 12202484]; SYK (DIP/BioGRID/HPRD) [PMID 7831290, 8666899, 10469124, 19285079]; TADA2A (BioGRID) [PMID 23503679]; TANC1 (BioGRID) [PMID 34079125]; TBC1D10B (BioGRID) [PMID 34079125]; TBC1D8 (BioGRID) [PMID 34079125]; TBCK (IntAct/BioGRID) [PMID 32707033]; TEC (BioGRID/HPRD) [PMID 8621063, 11071635]; TFCP2 (BioGRID) [PMID 31501420]; TFDP3 (BioGRID) [PMID 23503679]; TFRC (BioGRID) [PMID 34079125].
LYN interacts with TGDS (BioGRID) [PMID 23503679]; THRAP3 (IntAct/BioGRID) [PMID 31980649]; TIAM1 (BioGRID) [PMID 34079125]; TMEM17 (IntAct/BioGRID) [PMID 26638075]; TMEM185A (BioGRID) [PMID 26186194]; TMEM51 (BioGRID) [PMID 34079125]; TMPRSS11B (BioGRID) [PMID 34709727]; TMX1 (BioGRID) [PMID 23503679]; TNF (BioGRID) [PMID 9230816]; TNFSF12 (BioGRID) [PMID 23503679]; TNIK (BioGRID) [PMID 34079125]; TNK2 (BioGRID) [PMID 21309750]; TNKS1BP1 (BioGRID) [PMID 34079125]; TOLLIP (BioGRID) [PMID 33545068]; TOM1L1 (IntAct/BioGRID) [PMID 32707033]; TOP2B (BioGRID) [PMID 34079125]; TOP3B (BioGRID) [PMID 34709727]; TOX3 (BioGRID) [PMID 34079125]; TP53 (BioGRID) [PMID 12642697]; TPP2 (IntAct/BioGRID) [PMID 31980649]; TPTE2 (BioGRID) [PMID 23503679]; TRAT1 (BioGRID/HPRD) [PMID 9687533, 10790433]; TRIM25 (BioGRID) [PMID 29117863]; TRIM28 (BioGRID) [PMID 23645696]; TRIM55 (IntAct/BioGRID) [PMID 31391242].
LYN interacts with TRIM63 (IntAct/BioGRID) [PMID 31391242]; TRIO (BioGRID) [PMID 34079125]; TRIP10 (IntAct/HPRD) [PMID 12456510]; TRPV4 (BioGRID/HPRD) [PMID 12538589]; TSNAX (IntAct/BioGRID) [PMID 26496610]; TSR1 (BioGRID) [PMID 34079125]; TTYH3 (BioGRID) [PMID 23503679]; TUBA1A (IntAct) [PMID 27291054]; TUBB3 (IntAct) [PMID 27291054]; TUBB4A (BioGRID) [PMID 23503679]; TUBD1 (BioGRID) [PMID 33961781]; TULP3 (BioGRID) [PMID 34079125]; TYK2 (BioGRID/HPRD) [PMID 9633884]; TYW1 (BioGRID) [PMID 23503679]; UACA (BioGRID) [PMID 34079125]; UBA52 (BioGRID/HPRD) [PMID 11046148, 34079125]; UBB (BIND/BioGRID/HPRD) [PMID 11046148, 34079125]; UBC (BioGRID/HPRD) [PMID 11046148, 34079125]; UGP2 (BioGRID) [PMID 23503679]; UHRF2 (IntAct/BioGRID) [PMID 21952639]; ULK1 (BioGRID) [PMID 27742708]; UNC119 (BioGRID/HPRD) [PMID 12496276]; UNC5B (BioGRID) [PMID 34079125]; UPF3B (BioGRID) [PMID 34079125]; USP14 (BioGRID) [PMID 30425250].
LYN interacts with USP31 (BioGRID) [PMID 34079125]; USP6NL (BioGRID) [PMID 34079125]; UTRN (BioGRID) [PMID 34079125]; VAMP2 (BioGRID) [PMID 34079125]; VAMP3 (BioGRID) [PMID 34079125]; VANGL1 (BioGRID) [PMID 34079125]; VANGL2 (BioGRID) [PMID 34079125]; VIRMA (BioGRID) [PMID 29507755]; VPS13A (BioGRID) [PMID 27742708, 34079125]; WASF2 (BioGRID) [PMID 34079125]; WDR20 (BioGRID) [PMID 34079125]; WDR6 (BioGRID) [PMID 34079125]; WFDC2 (HPRD) [PMID 11943772]; XPR1 (BioGRID) [PMID 34079125]; YAP1 (BioGRID) [PMID 31501420]; YEATS4 (BioGRID) [PMID 23503679]; YES1 (BioGRID/HPRD) [PMID 1544885, 33961781, 34079125, 35831314]; YKT6 (BioGRID) [PMID 34079125]; ZBTB18 (IntAct) [PMID 35800763]; ZC3HAV1 (BioGRID) [PMID 34079125]; ZCCHC7 (BioGRID) [PMID 23503679]; ZDHHC23 (BioGRID) [PMID 33961781]; ZDHHC5 (IntAct/BioGRID) [PMID 31402609, 34079125]; ZDHHC8 (BioGRID) [PMID 34079125]; ZNF189 (BioGRID) [PMID 23503679].
LYN interacts with ZNF423 (BioGRID) [PMID 23503679]; ZNF577 (BioGRID) [PMID 23503679].
LYN is in a complex with CBL (CORUM) [PMID 15190072]; FCGR1A (CORUM) [PMID 10469124]; FGFR2 (CORUM) [PMID 15190072]; FYN (CORUM) [PMID 1544885, 7545683, 15190072]; GRB2 (CORUM) [PMID 10469124]; LCK (CORUM) [PMID 7545683]; LCP2 (CORUM) [PMID 10469124]; MS4A1 (CORUM) [PMID 7545683]; PLCG2 (CORUM) [PMID 10469124]; RASA1 (CORUM) [PMID 1544885]; YES1 (CORUM) [PMID 1544885].